Organism: Homo sapiens
Source: Harmonizome dataset GO Biological Process Annotations
Set type: biological process
Association: gene-biological process associations from curated gene annotations
Measurement: association by literature curation

Genes (7):
REST AKR1C3 WNT4 BMP5 DKK3 BMP2 BMP6

Gene list: regulation of ketone biosynthetic process
Any process that modulates the frequency, rate or extent of the chemical reactions and pathways resulting in the formation of a ketone, carried out by individual cells. (Gene Ontology, GO_0010566)
Link: http://amigo.geneontology.org/amigo/term/GO:0010566
